Organism: Homo sapiens
Source: DisGeNET, all sources
Class: Disease or Syndrome

Score 0.1 to 0.3 (2):
HBA1, HBA2

Score below 0.1, mostly text-mined (5):
EPO, HBB, HBD, TFRC, CYGB

Disease: beta Thalassemia, heterozygous
UMLS: C0878520
